microRNA set: RCN1
Species: Homo sapiens
Database: miEAA, NPInter mature

microRNAs (20):
hsa-miR-4299, hsa-miR-4273, hsa-miR-130b-3p, hsa-miR-1244, hsa-miR-196b-3p, hsa-miR-19b-1-5p, hsa-miR-7-1-3p, hsa-miR-346, hsa-miR-130a-3p, hsa-miR-2115-3p, hsa-miR-196a-3p, hsa-miR-622, hsa-miR-3126-3p, hsa-miR-548c-3p, hsa-miR-138-2-3p, hsa-miR-148b-3p, hsa-miR-19a-3p, hsa-miR-151a-3p, hsa-miR-194-3p, hsa-miR-516b-3p
